Gene set: alcohol-induced mental disorder
Species: Homo sapiens
Database: Harmonizome dataset DISEASES Text-mining Gene-Disease Association Evidence Scores
Set type: disease
Association: gene-disease associations from automated text-mining of biomedical literature
Measurement: association by text-mining

Genes (8):
RND1, SLC6A4, TKT, DRD2, NPS, GGT1, GOT1, GOT2
